Relations of Homo sapiens DCLK2 in curated interaction databases, through Pathway Commons

DCLK2 interacts with APEX1 (BioGRID) [PMID 28986522]; BTG3 (IntAct) [PMID 35914814]; CCDC57 (IntAct/BioGRID) [PMID 32296183]; CDC37 (IntAct/BioGRID) [PMID 32707033]; CLASP1 (IntAct/BioGRID) [PMID 32707033]; DCTN1 (IntAct/BioGRID) [PMID 26638075, 34079125]; ENO1 (BioGRID) [PMID 22658674]; FBLIM1 (BioGRID) [PMID 33961781]; FKBP5 (IntAct/BioGRID) [PMID 32707033]; HNRNPL (BioGRID) [PMID 28611215]; HSP90AA1 (BioGRID) [PMID 22939624]; HSP90AB1 (IntAct) [PMID 22939624]; IMPDH2 (IntAct/BioGRID) [PMID 32707033]; KLHL15 (IntAct/BioGRID) [PMID 33199366]; MAPT (IntAct) [PMID 35063084]; PKM (IntAct) [PMID 24606918]; PLOD1 (IntAct/BioGRID) [PMID 32707033]; PPP1R9A (IntAct/BioGRID) [PMID 32707033]; PPP1R9B (IntAct/BioGRID) [PMID 32707033]; RNF41 (IntAct/BioGRID) [PMID 32707033]; SCO2 (IntAct/BioGRID) [PMID 32707033]; SFN (IntAct) [PMID 36931259]; STK32C (IntAct/BioGRID) [PMID 32707033]; TRIM67 (BioGRID) [PMID 36215168]; TSC22D3 (IntAct/BioGRID) [PMID 21988832].
DCLK2 interacts with UBR5 (IntAct/BioGRID) [PMID 32707033]; YWHAB (IntAct/BioGRID) [PMID 32707033]; YWHAE (IntAct/BioGRID) [PMID 32707033, 36931259]; YWHAG (IntAct/BioGRID) [PMID 32707033]; YWHAH (IntAct/BioGRID) [PMID 32707033]; YWHAQ (IntAct/BioGRID) [PMID 32707033]; ZBTB5 (IntAct/BioGRID) [PMID 32707033].